Pathway: Small ligand GPCRs
Species: Rattus norvegicus
Database: Wikipathways, Enrichment Map gene sets
Identifier: WP161

Genes (14):
Ptger2, Ptger4, Ptgfr, Lpar1, Ptgdr, Cnr1, Ptgir, S1pr1, Ptger3, Cnr2, Mtnr1a, Ptafr, S1pr3, Ptger1
